# Activated myofibroblast, Kidney

Organism: Mus musculus
Source: CellMarker 2.0
Tissue: Kidney
Condition: normal

Marker genes (1):
- α-SMA: experiment (PMID 32376805)

Papers: Signaling pathways predisposing to chronic kidney disease progression. JCI insight 2020 (PMID 32376805)
